Tal1 (T cell acute lymphocytic leukemia 1)
Mus musculus, TransmiR v3, ChIP-seq

Level 1: binding at a predicted promoter (98):
mmu-let-7f-2, mmu-mir-101a, mmu-mir-101c, mmu-mir-12180, mmu-mir-12182, mmu-mir-12185, mmu-mir-12191, mmu-mir-12197, mmu-mir-12200, mmu-mir-128-1, mmu-mir-140, mmu-mir-142a, mmu-mir-144, mmu-mir-1668, mmu-mir-1893, mmu-mir-1894, mmu-mir-1927, mmu-mir-1941, mmu-mir-1945, mmu-mir-195a, mmu-mir-1962, mmu-mir-1968, mmu-mir-1982, mmu-mir-219b, mmu-mir-26b,
mmu-mir-2861, mmu-mir-3062, mmu-mir-3079, mmu-mir-3099, mmu-mir-3103, mmu-mir-3113, mmu-mir-326, mmu-mir-328, mmu-mir-3473c, mmu-mir-3473e, mmu-mir-3960, mmu-mir-451a, mmu-mir-468, mmu-mir-497a, mmu-mir-5103, mmu-mir-5119, mmu-mir-5135, mmu-mir-5615-1, mmu-mir-5619, mmu-mir-5623, mmu-mir-5627, mmu-mir-6236, mmu-mir-6376, mmu-mir-6402, mmu-mir-6406,
mmu-mir-652, mmu-mir-6546, mmu-mir-6899, mmu-mir-6911, mmu-mir-6912, mmu-mir-6913, mmu-mir-692-1, mmu-mir-6928, mmu-mir-6935, mmu-mir-6939, mmu-mir-6948, mmu-mir-6955, mmu-mir-6962, mmu-mir-6964, mmu-mir-697, mmu-mir-6980, mmu-mir-6981, mmu-mir-6999, mmu-mir-7012, mmu-mir-7023, mmu-mir-7028, mmu-mir-7033, mmu-mir-7037, mmu-mir-7047, mmu-mir-7048,
mmu-mir-705, mmu-mir-7063, mmu-mir-7084, mmu-mir-7088, mmu-mir-709, mmu-mir-7094-2, mmu-mir-7215, mmu-mir-7225, mmu-mir-7232, mmu-mir-7236, mmu-mir-760, mmu-mir-7651, mmu-mir-7653, mmu-mir-802, mmu-mir-8091, mmu-mir-8105, mmu-mir-8115, mmu-mir-8116, mmu-mir-8119, mmu-mir-8120, mmu-mir-872, mmu-mir-874, mmu-mir-98

Level 2: binding at a promoter supported by high-throughput data (72):
mmu-mir-7020, mmu-mir-5122, mmu-mir-7086, mmu-mir-3069, mmu-mir-7687, mmu-mir-210, mmu-mir-6952, mmu-mir-5131, mmu-mir-7001, mmu-mir-126a, mmu-mir-1938, mmu-mir-6919, mmu-mir-7003, mmu-mir-6989, mmu-mir-3112, mmu-mir-6961, mmu-mir-33, mmu-mir-7115, mmu-mir-6949, mmu-mir-6903, mmu-mir-223, mmu-mir-7090, mmu-mir-7036b, mmu-mir-5710, mmu-mir-185,
mmu-mir-8118, mmu-mir-5106, mmu-mir-6958, mmu-mir-664, mmu-mir-207, mmu-mir-3084-2, mmu-mir-1291, mmu-mir-1966, mmu-mir-5114, mmu-mir-486a, mmu-mir-6951, mmu-mir-7026, mmu-mir-5618, mmu-mir-1839, mmu-mir-6994, mmu-mir-423, mmu-mir-7676-2, mmu-mir-7007, mmu-mir-7238, mmu-mir-7652, mmu-mir-6374, mmu-mir-3473g, mmu-mir-21a, mmu-mir-7080, mmu-mir-3064,
mmu-mir-6910, mmu-mir-7077, mmu-mir-7021, mmu-mir-22, mmu-mir-8114, mmu-mir-6957, mmu-mir-7014, mmu-mir-1958, mmu-mir-7682, mmu-mir-7078, mmu-mir-7676-1, mmu-mir-7a-1, mmu-mir-7015, mmu-mir-678, mmu-mir-345, mmu-mir-8097, mmu-mir-6997, mmu-mir-8092, mmu-mir-103-2, mmu-mir-6371, mmu-mir-6907, mmu-mir-3535
